GO term: mRNA transport
Species: Arabidopsis thaliana
Database: Gene Ontology annotations
Description: The directed movement of mRNA, messenger ribonucleic acid, into, out of or within a cell, or between cells, by means of some agent such as a transporter or pore.
Identifier: GO:0051028
Parent terms: is a RNA transport
Child terms with annotated genes: mRNA export from nucleus (38)
Aspect: biological process
Evidence codes: IEA electronic annotation

Genes annotated directly (1):
- NTL (NTF2-like protein): involved in, IEA

Further genes annotated to more specific terms (38):
- ABH1 (ARM repeat superfamily protein)
- ALY4 (ALWAYS EARLY 4)
- AT1G10390 (Nucleoporin autopeptidase)
- AT1G66260 (RNA-binding (RRM/RBD/RNP motifs) family protein)
- AT2G05120 (Nucleoporin, Nup133/Nup155-like protein)
- AT2G41620 (Nucleoporin interacting component (Nup93/Nic96-like) family protein)
- AT3G14120 (nuclear pore complex protein)
- AT3G27100 (transcription/mRNA export factor)
- AT3G57350 (Nucleoporin interacting component (Nup93/Nic96-like) family protein)
- AT4G05523 (nucleoporin GLE1-like protein)
- AT4G23910 (uncharacterized protein)
- AT4G32910 (nuclear pore complex Nup85-like protein)
- AT5G02530 (RNA-binding (RRM/RBD/RNP motifs) family protein)
- AT5G59950 (RNA-binding (RRM/RBD/RNP motifs) family protein)
- CBP20 (CAP-binding protein 20)
- DSS1(I) (deletion of SUV3 suppressor 1(I))
- DSS1(V) (DSS1 homolog on chromosome V)
- DWA1 (DWD (DDB1-binding WD40 protein) hypersensitive to ABA 1)
- EER5 (proteasome family protein)
- GLE1 (nucleoporin GLE1-like protein)
- GRP7 (cold, circadian rhythm, and rna binding 2)
- LOS4 (P-loop containing nucleoside triphosphate hydrolases superfamily protein)
- MOS11 (Protein MODIFIER OF SNC1 11)
- MOS7 (nuclear pore complex protein-like protein)
- NUA (nuclear pore anchor)
- NUP1 (nuclear pore complex protein)
- RAN-1 (RAS-related nuclear protein-1)
- RAN2 (RAS-related GTP-binding nuclear protein 2)
- RAN3 (RAN GTPase 3)
- RAN4 (ras-related nuclear protein 4)
- SAC3B (SAC3/GANP/Nin1/mts3/eIF-3 p25 family)
- SAC3C (SAC3/GANP/Nin1/mts3/eIF-3 p25 family)
- SAR1
- TEX1 (Transducin/WD40 repeat-like superfamily protein)
- THO1 (nuclear matrix protein-like protein)
- THO2 (THO2)
- THO5 (THO complex, subunit 5)
- THO7 (Tho complex subunit 7/Mft1p)
